Organism: Mus musculus
Source: Mouse Genome Informatics, Mammalian Phenotype annotations of single-gene genotypes

Genes whose perturbation gives this phenotype (3):
- Atmin (ATM interactor): Atmin<tm1.1Jhh>/Atmin<tm1.1Jhh> PMID:20975950
- Nr3c1 (nuclear receptor subfamily 3, group C, member 1): Nr3c1<tm1Gsc>/Nr3c1<tm1Gsc> PMID:7628695
- Pax6 (paired box 6): Pax6<Sey>/Pax6<Sey> PMID:7789273

Further genes annotated to more specific terms (164):
Abca3, Adam17, Adamts18, Adra2b, am, Ascl1, Atp23, Bag6, Bclaf1, Bmper, Btbd7, Cbs, Cby1, Ccn2, Cebpa, Celsr1, Cep135, Chd7, Cilk1, Cited2, Cldn18, Creb1, Crh, Csk, Cux1,
Cyld, Cyp1a2, Dhcr7, Dkk1, Dlx5, Dph1, Dspp, Egfr, Eln, Emb, Ep300, Epas1, Errfi1, Esrp1, Fam20b, Fbln1, Fbn1, Fen1, Fendrr, Fgf10, Fgf18, Fgf9, Fgfr2, Fgfr3, Foxf1,
Foxg1, Foxm1, Foxp2, Fras1, Fstl1, Fubp1, Gak, Gata4, Git1, Gli2, Gli3, Hat1, Hbegf, Hes1, Hesx1, Hhex, Hif3a, Hikeshi, hle, Hnrnpa3, Hopx, Hoxa5, Hsd11b1, Hyal3, Ift88,
Igf2r, Irx1, Itga3, Itga8, Kcnj13, Kdm6b, Lamc1, Lfng, Lmnb1, Lox, Lyst, m2H, m4Anu, m5Anu, Man1a2, Mapk6, Mapk8ip3, Mirc55, Mmp14, Mmp2, Mrap, Mycn, Myog, Nabp2, Neurod1,
Nfib, Nisch, Nkx2-1, Nog, Npas3, Nubp1, Ola1, Otx2, Pdgfa, Pdgfra, Pecam1, Pkd2, Pkdcc, Ptch1, Ptges3, Pthlh, Ptk2, Ptk7, Pygo2, Rarb, Rassf9, Rc3h1, Rc3h2, Rcn3, Rdh10,
Ret, Robo1, Safb, Samd1, Sav1, Selenon, Shh, Sinhcaf, Six3, Slc23a2, Slc7a7, Stk11, Stk36, Stk40, Sulf2, Tab1, Tcf21, Tcof1, Tfap2a, Tgfb3, Timp3, Tmem132a, Tmem38b, Tmtc3, Tnrc6c,
Trip11, Tubb4b, Vangl2, Vegfa, Wdr11, Wnt2, Wnt5a, Wnt7b, Wt, Wt1, Wwtr1, Zfp148, Zfpm2, Zswim8

Phenotype: abnormal respiratory system development
aberrant differentiation of pulmonary tissues
Identifier: MP:0003115
Parent terms: is a abnormal respiratory system morphology
Child terms with annotated genes: abnormal lung development (147); abnormal nasal placode morphology (14); abnormal nasal pit morphology (10)
